Organism: Gallus gallus
Source: miEAA, miRBase Seed family mature

microRNAs (1):
- gga-miR-6563-5p

microRNA set: UUGGUCG
